Transcription factor: ZBTB11 (zinc finger and BTB domain containing 11)
Species: Homo sapiens
Database: ChEA3 tissue library, other lower GI
Content: genes co-expressed with the factor in samples of this tissue

Co-expressed genes (300):
LTN1, MARCHF7, FHIP2A, TENT2, PTAR1, MAP3K2, SNX14, UBA6, MANEA, FBXO30, ZBTB33, MAP3K7, ZNF12, SMAD4, ZBTB41, BRAF, YTHDC2, TASOR, MINDY3, LEMD3, ATAD1, WDR36, DIS3, CAPN7, RBM27,
SCYL2, NHLRC2, SMARCAD1, DCUN1D1, KLHL9, GABPA, FBXL3, RNF138, LATS1, SLC35A5, TRIM23, ATF2, ITCH, ZBTB1, NUFIP2, UBE3A, G3BP1, ZNF780B, FBXO11, CHIC1, TNKS2, ZBTB44, STAG2, MSL2, RASA1,
RB1, MYSM1, STRN, BTBD1, HCFC2, AKAP11, MBTD1, HAUS6, TRAPPC13, TMEM106B, TBCEL, SOS1, NEDD1, ZNF24, NUP58, FBXO3, MED13, PJA2, ZNF17, CEP120, SMARCA5, SNX13, ADAM10, PLEKHA8, SCFD1,
PPM1A, BRWD3, YOD1, TMED8, XPO4, RBAK, SLC25A46, IPO11, TMEM168, AGPS, WDR26, SP3, LNPEP, CPNE3, NMD3, VPS54, RNF139, CLOCK, UBE2D3, USPL1, ZFP28, UHMK1, ZNF654, RC3H2, CHUK,
SOCS4, PTBP3, GNPDA2, AFF4, HS2ST1, PDS5A, LIN54, UBE4A, CCNJ, MFN1, MFAP3, DNAJB14, BCLAF1, TBC1D23, ZNF181, ACAP2, CARNMT1, BNIP2, RC3H1, ZNF655, LARP4, ABHD13, DCLRE1A, MIB1, RANBP6,
CHD1, PRKD3, TRAPPC8, CCNC, MAP4K3, ZNF441, TRIM33, CANX, RPRD1A, LRRC40, ZDHHC17, LYSMD3, ANKRD13C, ZFX, FPGT, ELMOD2, PPP4R3B, TAS2R14, SLC30A6, CNOT6, FRS2, CHML, INTS2, ATP11C, PIK3C2A,
CPSF6, OSBPL8, RBM26, FAM8A1, RCOR3, ZNF510, SLC30A9, GPR180, UBA5, SMIM13, FAR1, PCMTD1, HSPA13, IREB2, AGL, EPC2, SLC30A7, USO1, SACM1L, OPA1, DPP8, IMPACT, ZNF146, PRKCI, MKLN1,
SLC25A40, ZNF41, C2CD5, WASHC4, MIER1, YES1, RCHY1, RMP64, NAA30, POT1, ETAA1, MED23, BIRC2, ZFP62, FASTKD2, ABCE1, TRMT1L, FMR1, SPAST, PIK3CA, CACNA2D1, KLHL28, GPBP1, BPNT2, ZNF354C,
FBXO28, ZMYM2, LAMTOR3, MON2, EPS15, PPP3CB, MTX3, SMC6, DDX3X, ALG10B, ZC3H11A, NRAS, TADA1, ZFP1, NUP54, MOSPD2, RANBP2, IBTK, SIRT1, PRKAR1A, TAS2R20, PHC3, ARHGAP12, ZNF770, ZMYM1,
PAXBP1, PPP2R5E, TIGD7, GUF1, CUL2, TNPO1, TMX3, KATNAL1, DDX6, GTF2A1, RPE, TLK1, ZBTB6, ZNF207, PTPN4, MTMR6, OSBPL11, AEBP2, CASD1, ZXDB, ZNF107, RB1CC1, ZNF33A, TOP2B, ZHX1,
SF3B1, HNRNPLL, RAP2A, FEM1B, PDCD6IP, PRMT3, CLK4, TRAPPC6B, PPP6R3, UBA3, BROX, EXOC5, NCBP1, PCNX4, DMTF1, POLR2M, TMED7, ERGIC2, SAMTOR, FEM1C, MAPK8, TBK1, EXOC8, PUM2, CMTR2,
CBFB, DCAF17, WWP1, VCPIP1, MATR3, EPM2AIP1, BMI1, ZNF644, STXBP3, G2E3, KANSL1L, APPL1, MEX3C, CBR4, ARPP19, TRUB1, XPO1, INTS6L, RNF38, USP33, FKTN, CGGBP1, PIGN, CNOT6L, LANCL1
